argininosuccinate synthase activity
Bos taurus, Gene Ontology annotations

Catalysis of the reaction: ATP + L-citrulline + L-aspartate = AMP + diphosphate + (N(omega)-L-arginino)succinate.

Identifier: GO:0004055
Parent terms: is a ligase activity, forming carbon-nitrogen bonds
Aspect: molecular function
Evidence codes: IBA biological aspect of ancestor; IEA electronic annotation; ISS sequence or structural similarity

Genes annotated directly (1):
- ASS1 (argininosuccinate synthase 1): enables, IEA; ISS; IBA
